Structure: ABaraapppaa
Species: Caenorhabditis elegans
Database: Alliance of Genome Resources curated wild-type expression
Description: embryonic cell
Identifier: WBbt:0006566
Parent terms: is a embryonic cell

Genes expressed here (3):
- ced-3 (Cell death protein 3 subunit p17): (Nematoda Life Stage, in situ reporter) PMID:26657541
- egl-18 (Putative transcription factor egl-18): (Nematoda Life Stage, in situ reporter) PMID:11532911
- elt-6 (Transcription factor elt-6): (Nematoda Life Stage, in situ reporter) PMID:11532911
